Organism: Homo sapiens
Source: TFLink, small- and large-scale evidence

Targets (414):
TINF2, DTWD1, PTTG1, LRRC61, RPAIN, PPP2R3B, RIOK1, BRD8, WDR93, ZMAT2, LRP6, WASF1, BMPR1B, WDR46, LRRC28, TRMO, TACO1, STRIP1, TNRC18, DPP8, PAFAH2, H2BC11, MYO10, CBX3, CALM1,
H4C1, ATP10B, PDCD6IP, PPHLN1, SIRT4, LUC7L2, TXNDC12, ZBTB4, ANAPC10, GTF3C2, ORC6, RAD51AP2, FAM3D, C5orf52, CRADD, HAVCR2, LARP4, LPCAT3, WDR74, TFAP2A, CCDC91, ZNF770, KCTD10, MED7, ANKHD1-EIF4EBP3,
FRK, APC, MCM5, TUFT1, RPS14, RANBP3, ATP6V1G2-DDX39B, CAND1, C8orf44, DKC1, CALM2, EIF2A, TENT5A, CAGE1, FASTKD1, AGR2, PTGES3, WARS1, ITFG2, ZCWPW1, LINS1, FBXO38, PHF14, RPS27A, MANSC1,
ZNF335, MRPL34, COQ7, POLR3GL, INTS9, SEC24D, UBE3B, PEAK1, TLN2, SARNP, TMEM259, ZNF460, PSMC3, PEX26, TP53, SLC25A44, IL23A, ZFPL1, ALG14, IFT56, PEX11A, BUB3, KGD4, TBC1D17, TMEM242,
HILPDA, RPS20, PFDN6, ERLIN1, SCRN3, WRAP53, NOP16, HYCC2, NBPF1, DNAJC27, CALM3, MEPCE, SMIM15, KNTC1, NAA35, SLU7, ORMDL2, CAPZA2, ZC3H15, METTL6, MCU, AAAS, MAGOHB, MAT2B, RBM23,
CDC20, MRPL42, SUGT1, RAB11A, CENPP, ARRDC3, SLC35D1, FDPS, KIF14, C2CD2L, LMAN2, MGST3, CEP95, TEX9, MRPS22, WDR5B, BANP, POLG, SRP54, ZFYVE1, MCRS1, PEX19, PLAC8, TP53BP1, SERP1,
HAUS2, HMG20A, KIF20A, NDUFB3, RPS5, SCAMP1, CDC42BPA, DPAGT1, KRT8, DDX47, TNPO3, FAM161A, AKT1S1, TMOD3, NET1, RSL24D1, CLHC1, HNRNPA2B1, ACAA1, EIF3D, DEXI, POP4, NPRL2, SMCHD1, GRPEL2,
MGST1, RPLP2, DDX5, FANCD2, LAPTM4A, SLTM, COX7C, PHF5A, H2AC11, H2AC6, TAF7, CNOT2, SEMA4B, BAZ2A, POU2F1, ERBB3, COG3, ITK, KIAA1217, FER, TPRKB, LARS1, ANAPC5, TDP1, WDR55,
SRSF5, TSC22D2, PEX11G, MRPL13, FOXA3, STAMBPL1, SNX19, RIPK2, EIF4B, YARS2, FANCI, CDCA5, TIMELESS, DNAJB12, UQCC1, CLDN4, ACO2, PAN2, SYMPK, MUC13, COA6, FAM81A, RACK1, ESPL1, SLC38A2,
SRP14, MRPL24, ST7, UBE2D3, AP1G1, C12orf57, OAS3, CNOT1, SEMA3C, PIKFYVE, HMBS, FADS2, HOXA13, KDELR1, FBF1, GON4L, TMEM94, CTDSPL2, SNRNP27, EFCAB11, ECM2, KAT14, ENKUR, UPK2, PPIB,
COMMD6, TTI2, RPL31, NFKBIL1, EGR1, OSGEPL1, CCDC163, RNF44, CIPC, CNPPD1, CDCA3, STRAP, ARL14, ITGB3BP, KAZALD1, MPZL3, TBX3, RFC2, MMS22L, MSX2, ESYT1, BTF3L4, VPS33A, ICE2, PHB2,
ELF1, EPS8, NADK2, POMP, PRPF40B, SECISBP2, NOL8, CDK8, SETD5, CCDC124, VCPIP1, GTF2H1, EAF1, COPS5, HSD17B12, STMN3, TRABD2A, ARHGAP1, PCBP1, SEC24C, ABHD2, ADAP2, VPS18, DHX38, MARVELD2,
FEN1, RSRC2, UTRN, UBR1, ATP6V1G2, POLR2A, NUP42, ZNF408, SEC24A, SMARCE1, APOLD1, LSM4, SLMAP, PLS1, EPM2AIP1, FBXL19, STIP1, ANKRA2, ANKRD34A, ASB7, UTP15, MYO1E, NDUFA2, MMACHC, GOPC,
PSMD3, HOXA9, ANKRD17, YAE1, DDX21, MYG1, WDR82, CDKL3, GAPDH, CIB1, MED28, ATF7IP, AASDH, NUP88, XPOT, NTPCR, NFKBIZ, PRDX6, PREPL, GTF3C4, CARD8, TCERG1, HMBOX1, MTBP, TEFM,
SERBP1, SNRPE, ITPRID2, PIGS, MLH1, PDE12, PAPOLA, ARHGAP32, TRIM59, FAM227B, NUDCD3, GLYCTK, STK4, PIGL, CYB561D2, GABPB1, NPM1, RSRP1, SLC16A10, RPL21, EMG1, CDC40, IDH1, CCT2, HNRNPA1,
TTC32, ZMIZ2, SUMF2, ING4, ZNF79, ZC3H10, UBE2M, ACTA2, PIDD1, RCHY1, CLCN3, TRIM24, RTEL1, RPAP1, POLD2, ZFAND2B, RBM8A, TXNL4B, TMEM115, SYT11, ANKHD1, GOLPH3, SRRT, TAF6L, INTS2,
CBX5, S100A10, RETREG2, EPB41L2, H1-2, NGDN, GPRC5A, PSMA3, SLC30A6, RTEL1-TNFRSF6B, UBC, SART3, DGLUCY, COPS4

Transcription factor: CIC (capicua transcriptional repressor)
